# b9d1

Organism: Homo sapiens
Source: Harmonizome dataset GeneRIF Biological Term Annotations
Set type: biological term
Association: gene-biological term associations from literature-supported statements describing functions of genes
Measurement: association by literature curation

B9 protein domain 1. This gene encodes a B9 domain-containing protein, one of several that are involved in ciliogenesis. Alterations in expression of this gene have been found in a family with Meckel syndrome. Meckel syndrome has been associated with at least six different genes. This gene is located within the Smith-Magenis syndrome region on chromosome 17. Three alternatively spliced transcript variants that encode different proteins have been described for this gene. [provided by RefSeq, Aug 2011] (NCBI Entrez Gene Database, 27077)

Genes (2):
B9D1 MKS1
